Organism: Homo sapiens
Source: TFLink, small- and large-scale evidence

Targets (25):
TSR3, TRAV10, SPOCK1, NEURL2, CXCL12, CNTN3, TRAV5, HTR1A, TRAV13-1, ZNF521, PCP4, SLC14A2, CTSA, WASHC2C, GNPTG, ALG1, METTL15, ITGA7, LAMP1, SLCO3A1, BLOC1S1, NAGPA, ALG10B, LRIF1, ZNF572

Transcription factor: SMCHD1 (structural maintenance of chromosomes flexible hinge domain containing 1)
